# mRNA binding

Organism: Rattus norvegicus
Source: Gene Ontology annotations
Aspect: molecular function
Further genes annotated only to more specific terms: 378
Evidence codes: IBA biological aspect of ancestor; IDA direct assay; IEA electronic annotation; IMP mutant phenotype; IPI physical interaction; ISO sequence orthology; ISS sequence or structural similarity; TAS traceable author statement

Binding to messenger RNA (mRNA), an intermediate molecule between DNA and protein. mRNA includes UTR and coding sequences, but does not contain introns.

Genes annotated directly (39):
- Ythdf2 (YTH N6-methyladenosine RNA binding protein F2): enables, IBA; IEA
- Rbm5 (RNA binding motif protein 5): enables, ISS; IEA; ISO
- Elavl1 (ELAV like RNA binding protein 1): enables, IDA PMID:26682942; IEA; ISO
- Igf2bp1 (insulin-like growth factor 2 mRNA binding protein 1): enables, ISS; IEA; ISO
- Eef1a1 (eukaryotic translation elongation factor 1 alpha 1): enables, IDA PMID:19501573
- Hsp90aa1 (heat shock protein 90 alpha family class A member 1): enables, IDA PMID:19703590
- Rbmxl1 (Rbmx like 1): enables, ISS; IBA
- Apobec1 (apolipoprotein B mRNA editing enzyme catalytic subunit 1): enables, IDA PMID:9792439; IEA
- Mvk (mevalonate kinase): enables, IDA PMID:16263716
- Rps3a (ribosomal protein S3a): enables, IDA PMID:7338522
- Ythdf1 (YTH N6-methyladenosine RNA binding protein F1): enables, IBA; IEA
- Arc (activity-regulated cytoskeleton-associated protein): enables, IDA PMID:29328916; IEA; ISO
- Rps6 (ribosomal protein S6): enables, IDA PMID:7338522
- Hnrnpd (heterogeneous nuclear ribonucleoprotein D): enables, TAS PMID:11742537; IDA PMID:18583400
- Hnrnpa3 (heterogeneous nuclear ribonucleoprotein A3): enables, IMP PMID:11886857
- Zfp36l1 (zinc finger protein 36, C3H type-like 1): enables, IDA PMID:10751406; IEA; ISO
- Hnrnpc (heterogeneous nuclear ribonucleoprotein C): enables, IDA PMID:9792439; ISO
- LOC120096281 (heterogeneous nuclear ribonucleoprotein A3-like): enables, IMP PMID:11886857
- Ptbp1 (polypyrimidine tract binding protein 1): enables, IDA PMID:19273590; IBA
- Fxr1 (FMR1 autosomal homolog 1): enables, IEA; ISS; ISO
- Elavl4 (ELAV like RNA binding protein 4): enables, IDA PMID:10436048; ISO
- Zc3h12a (zinc finger CCCH type containing 12A): enables, ISS; IBA; IEA; ISO
- Pabpc1 (poly(A) binding protein, cytoplasmic 1): enables, IDA PMID:11416190; ISO
- Nudt21 (nudix hydrolase 21): enables, IEA; ISS; ISO
- Rbm8a (RNA binding motif protein 8A): enables, IEA; IBA; ISO
- Noct (nocturnin): enables, ISS; IEA; ISO
- A1cf (APOBEC1 complementation factor): enables, IDA PMID:11870221; IBA
- Tyms (thymidylate synthetase): enables, IPI with messenger RNA PMID:9891091
- Ncbp3 (nuclear cap binding subunit 3): enables, IEA; IBA; ISO
- Rpl6 (ribosomal protein L6): enables, IDA PMID:7338522
- Calr (calreticulin): enables, IDA PMID:14726956; IEA; ISO
- Fmr1 (fragile X messenger ribonucleoprotein 1): enables, IPI with Neurod1 PMID:24338128; IEA; ISS; ISO
- Lsm1 (LSM1 homolog, mRNA degradation associated): enables, IDA PMID:19188494
- Slbp (stem-loop histone mRNA binding protein): enables, IEA; IBA; ISO
- Fyttd1 (forty-two-three domain containing 1): enables, IEA; ISS; ISO
- Rpl5 (ribosomal protein L5): enables, IDA PMID:7338522
- LOC100911361 (heterogeneous nuclear ribonucleoprotein A3-like): enables, IMP PMID:11886857
- Hnrnpa1 (heterogeneous nuclear ribonucleoprotein A1): enables, IDA PMID:23106379
- Ybx1 (Y box binding protein 1): enables, IPI with Gpx1 PMID:16508950; ISO

Genes annotated directly: enables, IBA (103):
Rbm46 Ddx3y LOC134478821 Rps26l4 Cpsf7 Mrpl13 Samd4a Scaf8 Ddx6 Zcchc13 Srsf12 Rps26-ps13 Khdrbs1 Rbm4b Myef2 Ddx21 Hnrnpk Ptbp3 Srbd1 Utp20 Ddx41l1 LOC120099267 Ooep Smptb Cstf3
Ythdc1 Rbm15b Ddx43 Celf3 Srsf6 Ddx39a Stau2 Chtopl1 Tex13a Alyref Srrm3 Ddx59 Ddx17 Rbm20 Rpl24l1 Srsf4 Hdlbpl1 Khdrbs2 Hdlbpl2 Zc3h11d Srsf3 Srsf2 Zc3h12b Ddx4 Atxn2l
LOC120093238 Nanos3 Rbm47 Dcp1b Mrpl12 Celf5 Ddx23 Eif4a1 Mrps7 Rpl35 Ddx20 Srsf9 Nynrin Srsf7 Cstf2 Pum3l1 Cirbp Snrnp70 Rpl35l1 Srsf19 Hnrnpm Fblim1 Rpl24 LOC100359916 Cnbp
Larp6 Rps26-ps12 Zc3h12d Snrnp35 Rbmy1j Hnrnpr Rbmxl1b Rps26l6 Dcp1a Thoc2l Lsm14b Ncbp1 Msi1 Khdrbs3 Hdlbp Poldip3 Ddx39b Srrm2 Pum3 Ddx25 LOC134484021 Spen Srsf5 Ddx3 Hnrnpl
Ssbl1 Rbm3 Ssb

Genes annotated directly: enables, ISS; ISO (12):
- Adarb2 (adenosine deaminase RNA specific B2)
- C1qbp (complement C1q binding protein)
- Dhfr (dihydrofolate reductase)
- Dxo (decapping exoribonuclease)
- Ncbp2 (nuclear cap binding protein subunit 2)
- Nsrp1 (nuclear speckle splicing regulatory protein 1)
- Park7 (Parkinsonism associated deglycase)
- Pkm (pyruvate kinase M1/2)
- Purb (purine rich element binding protein B)
- Rida (reactive intermediate imine deaminase A)
- Tdrd7 (tudor domain containing 7)
- Tpr (translocated promoter region, nuclear basket protein)

Genes annotated directly: enables, IEA; ISO (25):
- Grsf1 (G-rich RNA sequence binding factor 1)
- Dhx9 (DExH-box helicase 9)
- Rc3h2 (ring finger and CCCH-type domains 2)
- Nelfe (negative elongation factor complex member E)
- Zfp36 (zinc finger protein 36)
- Sf3b6 (splicing factor 3B, subunit 6)
- Upf3a (UPF3A, regulator of nonsense mediated mRNA decay)
- Mettl3 (methyltransferase 3, N6-adenosine-methyltransferase complex catalytic subunit)
- Mbd2 (methyl-CpG binding domain protein 2)
- Nup98 (nucleoporin 98 and 96 precursor)
- Taco1 (translational activator of cytochrome c oxidase I)
- Rbm38 (RNA binding motif protein 38)
- Copa (coat protein complex I subunit alpha)
- Ppp1r21 (protein phosphatase 1, regulatory subunit 21)
- Luc7l3 (LUC7 pre-mRNA splicing factor like 3)
- Prrc2b (proline-rich coiled-coil 2B)
- Mettl14 (methyltransferase 14, N6-adenosine-methyltransferase non-catalytic subunit)
- Khsrp (KH-type splicing regulatory protein)
- Sugp1 (SURP and G patch domain containing 1)
- Dhx33 (DEAH-box helicase 33)
- Eif4enif1 (eukaryotic translation initiation factor 4E nuclear import factor 1)
- Gpatch8 (G patch domain containing 8)
- Strap (serine/threonine kinase receptor associated protein)
- Piwil1 (piwi-like RNA-mediated gene silencing 1)
- Rbm4 (RNA binding motif protein 4)

Genes annotated directly: enables, IBA; ISO (15):
Dppa5al1, Qki, Rbm15, Rbmx, Ddx3x, Dppa5, Cluh, Rpl13a, LOC120098792, Cpsf6, Rps5, Rbm25, Nova2, Rps26, Dnd1

Genes annotated directly: enables, ISO (37):
Rps3 Mir124-1 Paip2 Jrk Hnrnpll Ybx2 Lrpprc Mir124-2 Slpi Rps2 Peg10 Upf3b Celf1 Mecp2 Rpl7 Nxf1 Rps13 Pphln1 Ago2 Piwil2 Nudt16 Samd4b Caprin1 Srrm4 Eif4g1
Cpeb1 Mir23a Xpo5 Tsn Mir124-3 Thoc5 Slirp Nanos2 Lin28a Mir409 Celf4 Ppie

Genes annotated directly: enables, IBA; IEA; ISO (11):
Eif4a3 G3bp1 N4bp1 Pcbp1 Ptbp2 Rbfox2 Rbm14 Rbpms2 Rc3h1 Srsf1 Thoc2

Genes annotated directly: enables, IEA (11):
- Casc3 (CASC3 exon junction complex subunit)
- Zar1 (zygote arrest 1)
- Zar1l (zygote arrest 1-like)
- Snrpc (small nuclear ribonucleoprotein polypeptide C)
- Fxr2 (FMR1 autosomal homolog 2)
- Zfp36l2 (zinc finger protein 36, C3H type-like 2)
- Zfp36l3 (zinc finger protein 36, C3H type-like 3)
- Ythdf3 (YTH N6-methyladenosine RNA binding protein F3)
- Luc7l-ps3 (LUC7 pre-mRNA splicing factor like, pseudogene 3)
- LOC120099250 (U1 small nuclear ribonucleoprotein C-like)
- Rps3l1 (ribosomal protein S3 like 1)

Genes annotated directly: enables, IEA; IBA (7):
Edc3 Luc7l1 Luc7l2 Pcf11 Rbm42 Sf3b1 Slbpl

Genes annotated directly: enables, ISS; IBA; ISO (4):
- Esrp1 (epithelial splicing regulatory protein 1)
- Esrp2 (epithelial splicing regulatory protein 2)
- Nova1 (NOVA alternative splicing regulator 1)
- Tra2b (transformer 2 beta)

Identifier: GO:0003729
Parent terms: is a RNA binding
Child terms with annotated genes: mRNA 3'-UTR binding (246); iron-responsive element binding (3); triplet codon-amino acid adaptor activity (67); selenocysteine insertion sequence binding (5); mRNA 5'-UTR binding (29); mRNA cap binding (4); mRNA CDS binding (10); sequence-specific mRNA binding (233)
